Organism: Drosophila melanogaster
Source: Alliance of Genome Resources disease annotations
Evidence codes: IEA electronic annotation

Associated genes (3):
- CG7059 (uncharacterized protein): implicated via orthology, IEA based on PGAM2 (Hsa)
- Pglym78 (Phosphoglyceromutase 78): implicated via orthology, IEA based on PGAM2 (Hsa)
- Pglym87 (Phosphoglyceromutase 87): implicated via orthology, IEA based on PGAM2 (Hsa)

Disease: glycogen storage disease X
A glycogen storage disease that has material basis in homozygous or compound heterozygous mutation in the PGAM2 gene, which encodes muscle phosphoglycerate mutase, on chromosome 7p13.
Identifier: DOID:0061285
Synonyms: Deficiency Mutase Phosphoglycerate; Dimauro Disease; GLYCOGEN STORAGE DISEASE TYPE X; Gsd10; Gsd X; Human muscle phosphoglycerate mutase deficiency
Parent terms: is a autosomal recessive disease; is a muscular disease; is a glycogen storage disease; is a kidney disease
